Organism: Homo sapiens
Source: Probes & Drugs

Targets (13):
- ADORA1 (adenosine A1 receptor): antagonist; biochemical pActivity 5.79; cellular pActivity 5.79
- ADORA2A (adenosine A2a receptor): antagonist; biochemical pActivity 5.89; cellular pActivity 5.68
- ADORA2B (adenosine A2b receptor): antagonist; biochemical pActivity 5.43
- ADORA3 (adenosine A3 receptor): antagonist; biochemical pActivity 8.47; cellular pActivity 8.64
- ALDH1A1 (aldehyde dehydrogenase 1 family member A1): biochemical pActivity 4.4
- ALOX15 (arachidonate 15-lipoxygenase): biochemical pActivity 4.6
- CYP3A4 (cytochrome P450 family 3 subfamily A member 4): biochemical pActivity 4.9
- HPGD (15-hydroxyprostaglandin dehydrogenase): biochemical pActivity 4.65
- HSD17B10 (hydroxysteroid 17-beta dehydrogenase 10): biochemical pActivity 4.55
- HTR2A (5-hydroxytryptamine receptor 2A): biochemical pActivity 5.01
- KDM4E (lysine demethylase 4E): biochemical pActivity 4.55
- MAPT (microtubule associated protein tau): biochemical pActivity 4.95
- SIGMAR1 (sigma receptor chaperone 1): biochemical pActivity 6.17

Compound: PSB-11
